Organism: Homo sapiens
Source: Enrichr library Rare Diseases AutoRIF Gene Lists
Set type: genes associated with a disease
Resource: https://amp.pharm.mssm.edu/geneshot/

Genes (102):
- TF (transferrin)
- VEGFA (vascular endothelial growth factor A)
- CD4 (CD4 molecule)
- TGFB1 (transforming growth factor beta 1)
- CXCR4 (C-X-C motif chemokine receptor 4)
- KIT (KIT proto-oncogene, receptor tyrosine kinase)
- RAD51C (RAD51 paralog C)
- REN (renin)
- BARD1 (BRCA1 associated RING domain 1)
- MVD (mevalonate diphosphate decarboxylase)
- BAD (BCL2 associated agonist of cell death)
- WFDC2 (WAP four-disulfide core domain 2)
- GAN (gigaxonin)
- EPCAM (epithelial cell adhesion molecule)
- FOXL2 (forkhead box L2)
- GPI (glucose-6-phosphate isomerase)
- MTOR (mechanistic target of rapamycin kinase)
- ARID1A (AT-rich interaction domain 1A)
- BRCA1 (BRCA1 DNA repair associated)
- IDS (iduronate 2-sulfatase)
- ERBB2 (erb-b2 receptor tyrosine kinase 2)
- CCNB1 (cyclin B1)
- CDK4 (cyclin dependent kinase 4)
- NANOG (Nanog homeobox)
- STAT3 (signal transducer and activator of transcription 3)
- CEACAM5 (CEA cell adhesion molecule 5)
- SMARCA4 (SWI/SNF related BAF chromatin remodeling complex subunit ATPase 4)
- BRIP1 (BRCA1 interacting DNA helicase 1)
- CD34 (CD34 molecule)
- CDH1 (cadherin 1)
- CDX2 (caudal type homeobox 2)
- ABCG2 (ATP binding cassette subfamily G member 2 (JR blood group))
- BRCA2 (BRCA2 DNA repair associated)
- BRAF (B-Raf proto-oncogene, serine/threonine kinase)
- OSCAR (osteoclast associated Ig-like receptor)
- MSH2 (mutS homolog 2)
- MLH1 (mutL homolog 1)
- POLE (DNA polymerase epsilon, catalytic subunit)
- PMS2 (PMS1 homolog 2, mismatch repair system component)
- MUC16 (mucin 16, cell surface associated)
- PTEN (phosphatase and tensin homolog)
- CXCL12 (C-X-C motif chemokine ligand 12)
- AFP (alpha fetoprotein)
- MSC (musculin)
- MDM2 (MDM2 proto-oncogene)
- PCNA (proliferating cell nuclear antigen)
- CASP8 (caspase 8)
- MSH6 (mutS homolog 6)
- EGF (epidermal growth factor)
- BCL2 (BCL2 apoptosis regulator)
- CDK1 (cyclin dependent kinase 1)
- PARP1 (poly(ADP-ribose) polymerase 1)
- SRC (SRC proto-oncogene, non-receptor tyrosine kinase)
- BIRC5 (baculoviral IAP repeat containing 5)
- CYP19A1 (cytochrome P450 family 19 subfamily A member 1)
- ABCB1 (ATP binding cassette subfamily B member 1)
- AMH (anti-Mullerian hormone)
- HP (haptoglobin)
- CHEK2 (checkpoint kinase 2)
- KY (kyphoscoliosis peptidase)
- SOX2 (SRY-box transcription factor 2)
- RHO (rhodopsin)
- POR (cytochrome p450 oxidoreductase)
- CD24 (CD24 molecule)
- PDCD1 (programmed cell death 1)
- NPS (neuropeptide S)
- APC (APC regulator of Wnt signaling pathway)
- ZEB1 (zinc finger E-box binding homeobox 1)
- CDKN1A (cyclin dependent kinase inhibitor 1A)
- FAS (Fas cell surface death receptor)
- NOTCH1 (notch receptor 1)
- FOXP3 (forkhead box P3)
- ATM (ATM serine/threonine kinase)
- HGS (hepatocyte growth factor-regulated tyrosine kinase substrate)
- PAX8 (paired box 8)
- RAD51 (RAD51 recombinase)
- MMP9 (matrix metallopeptidase 9)
- EGFR (epidermal growth factor receptor)
- CD44 (CD44 molecule (IN blood group))
- TNF (tumor necrosis factor)
- MYC (MYC proto-oncogene, bHLH transcription factor)
- PALB2 (partner and localizer of BRCA2)
- KRAS (KRas proto-oncogene, GTPase)
- RAD51D (RAD51 paralog D)
- PIK3CA (phosphatidylinositol-4,5-bisphosphate 3-kinase catalytic subunit alpha)
- CD274 (CD274 molecule)
- TP53 (tumor protein p53)
- BAX (BCL2 associated X, apoptosis regulator)
- DICER1 (dicer 1, ribonuclease III)
- CTNNB1 (catenin beta 1)
- ATR (ATR checkpoint kinase)
- CASP3 (caspase 3)
- NODAL (nodal growth differentiation factor)
- WT1 (WT1 transcription factor)
- DROSHA (drosha ribonuclease III)
- EZH2 (enhancer of zeste 2 polycomb repressive complex 2 subunit)
- MMP2 (matrix metallopeptidase 2)
- MKI67 (marker of proliferation Ki-67)
- GAL (galanin and GMAP prepropeptide)
- LPA (lipoprotein(a))
- CCK (cholecystokinin)
- BCR (BCR activator of RhoGEF and GTPase)

Gene set: Ovarian cancer
